Organism: Nakaseomyces glabratus CBS 138
Source: Gene Ontology annotations
Aspect: biological process
Evidence codes: IMP mutant phenotype

Genes annotated directly (2):
- MID1 (Mid1p): acts upstream of or within, IMP PMID:15105111
- CCH1: acts upstream of or within, IMP PMID:15105111

Further genes annotated to more specific terms (1):
- CAGL0E05940g

GO term: calcium ion import
The directed movement of calcium ions into a cell or organelle.
Identifier: GO:0070509
Synonyms: calcium ion uptake
Parent terms: is a calcium ion transport
Child terms with annotated genes: calcium ion import across plasma membrane (3)
